Drugs and their targets in the Therapeutic Target Database (DSigDB)
Organism: Homo sapiens

CHEMBL599846: inhibitor of SLC6A2
CHEMBL210026: inhibitor of SLC6A2
CHEMBL80262: inhibitor of SLC6A2
CHEMBL478836: inhibitor of SLC6A2
CHEMBL231809: inhibitor of SLC6A2
CHEMBL566832: inhibitor of SLC6A2
1-(2-Benzyloxy-phenyl)-piperazine: inhibitor of SLC6A2
CHEMBL589494: inhibitor of SLC6A2
CHEMBL256058: inhibitor of SLC6A2
CHEMBL447825: inhibitor of SLC6A2
SureCN3565077: inhibitor of SLC6A2
CHEMBL573531: inhibitor of SLC6A2
CHEMBL426304: inhibitor of SLC6A2
CHEMBL504028: inhibitor of SLC6A2
CHEMBL576622: inhibitor of SLC6A2
UNII-371U2ZK31U: multitarget of SLC6A2; inhibitor of SLC6A2; drug s of SLC6A2
CHEMBL469552: inhibitor of SLC6A2
CHEMBL580143: inhibitor of SLC6A2
CHEMBL575290: inhibitor of SLC6A2
CHEMBL469551: inhibitor of SLC6A2
CHEMBL386223: inhibitor of SLC6A2
CHEMBL574127: inhibitor of SLC6A2
naphyrone: inhibitor of SLC6A2
CHEMBL82027: inhibitor of SLC6A2
CHEMBL605501: inhibitor of SLC6A2
CHEMBL378418: inhibitor of SLC6A2
CHEMBL207837: inhibitor of SLC6A2
CHEMBL599593: inhibitor of SLC6A2
CHEMBL574004: inhibitor of SLC6A2
CHEMBL599233: inhibitor of SLC6A2
CHEMBL1084971: inhibitor of SLC6A2
CHEMBL203640: inhibitor of SLC6A2
CHEMBL569700: inhibitor of SLC6A2
CHEMBL597531: inhibitor of SLC6A2
CHEMBL451460: inhibitor of SLC6A2
CHEMBL569699: inhibitor of SLC6A2
CHEMBL583752: inhibitor of SLC6A2
POLYGALATENOSIDE B: inhibitor of SLC6A2
CHEMBL214335: inhibitor of SLC6A2
CHEMBL379446: inhibitor of SLC6A2
